negative regulation of G2/M transition of mitotic cell cycle
Rattus norvegicus, Gene Ontology annotations

Any signaling pathway that decreases or inhibits the activity of a cell cycle cyclin-dependent protein kinase to modulate the switch from G2 phase to M phase of the mitotic cell cycle.

Identifier: GO:0010972
Synonyms: negative regulation of mitotic entry
Parent terms: is a regulation of G2/M transition of mitotic cell cycle; is a negative regulation of mitotic cell cycle phase transition; is a negative regulation of cell cycle G2/M phase transition
Regulates: negatively regulates G2/M transition of mitotic cell cycle
Child terms with annotated genes: mitotic G2/M transition checkpoint (54); mitotic cytokinesis checkpoint signaling (4)
Aspect: biological process
Evidence codes: IBA biological aspect of ancestor; IDA direct assay; IEA electronic annotation; IMP mutant phenotype; ISO sequence orthology; ISS sequence or structural similarity

Genes annotated directly (9):
- Gtpbp4 (GTP binding protein 4): involved in, ISS; ISO
- Wee1 (WEE1 G2 checkpoint kinase): involved in, ISS; IBA; IEA; ISO
- Pdik1l (PDLIM1 interacting kinase 1 like): involved in, IBA
- Rad21 (RAD21 cohesin complex component): involved in, IEA; ISO
- Stk35 (serine/threonine kinase 35): involved in, IBA
- Pkmyt1 (protein kinase, membrane associated tyrosine/threonine 1): involved in, IBA; IEA; ISO
- Miip (migration and invasion inhibitory protein): involved in, IEA
- Chek1 (checkpoint kinase 1): involved in, IMP PMID:11278490
- Mir195 (microRNA 195): involved in, IDA (occurs in cardiac muscle cell) PMID:21778430

Genes annotated directly: involved in, ISO (6):
Fhl1 Gpr132 Hexim2 Mir19b1 Mir19b2 Pinx1

Further genes annotated to more specific terms (57):
Abraxas1, Atm, Atr, Aurkb, Babam1, Babam2, Blm, Brca1, Brcc3, Brcc3dc, Brsk1, Brsk2, C1h10orf90, Ccng1, Cdc14b, Cdk1, Cdk5rap3, Cdkn1a, Chfr, Chmp4c, Clspn, Creb3l1, Donson, Dtl, Etaa1,
Foxn3, Foxo4, Fzr1, Hus1, Ier3, Inip, Ints3, LOC134486336, Mbd4, Mbtps1, Mbtps2, Mre11, Mrnip, Nabp1, Nabp2, Nae1, Nbn, Nop53, Pabir1, Plk1, Rad17, Rint1, Syf2, Taok1, Taok2,
Taok3, Ticrr, Trim39, Uimc1, Vps4a, Zfp830, Zfyve19
